# intracellular glucose homeostasis

Organism: Candidozyma auris
Source: Gene Ontology annotations
Aspect: biological process
Evidence codes: IEA electronic annotation

A homeostatic process involved in the maintenance of a steady state level of glucose within a cell.

Genes annotated directly (3):
- B9J08_005226: acts upstream of or within, IEA
- B9J08_002566: acts upstream of or within, IEA
- B9J08_003836: acts upstream of or within, IEA

Further genes annotated to more specific terms (5):
- B9J08_003037
- B9J08_005367
- CYR1 (adenylate cyclase)
- GPA2 (guanine nucleotide-binding protein subunit alpha)
- TPK2 (cAMP-dependent protein kinase catalytic subunit)

Identifier: GO:0001678
Synonyms: cell glucose homeostasis; cellular glucose homeostasis
Parent terms: is a glucose homeostasis; is a intracellular chemical homeostasis
Child terms with annotated genes: cellular response to glucose stimulus (5)
